Organism: Danio rerio
Source: Alliance of Genome Resources disease annotations
Evidence codes: IEA electronic annotation

Associated genes (1):
- tsga10 (testis specific, 10): implicated via orthology, IEA based on TSGA10 (Hsa)

Disease: spermatogenic failure 26
A spermatogenic failure due to acephalic spermatozoa that is characterized by acephalic spermatozoa due to breakage at the midpiece of the sperm that has material basis in homozygous or compound heterozygous mutation in the TSGA10 gene on chromosome 2q11.2.
Identifier: DOID:0111924
Synonyms: SPGF26; TSGA10-RELATED CONDITION
Parent terms: is a autosomal recessive disease; is a male infertility due to acephalic spermatozoa
